GO term: Lid2 complex
Species: Schizosaccharomyces pombe
Database: Gene Ontology annotations
Description: A protein complex involved in regulation of chromatin remodeling. In Schizosaccharomyces the complex contains Lid2, Ash2, Jmj3, Snt2, and Sdc1.
Identifier: GO:0048189
Parent terms: is a nuclear protein-containing complex
Aspect: cellular component
Evidence codes: IBA biological aspect of ancestor; IDA direct assay

Genes annotated directly (5):
- sdc1 (Set1C complex and Lid2 complex subunit, Dpy-30 domain Sdc1): part of, IDA PMID:12488447
- ash2 (Set1C complex and Lid2 complex subunit Ash2-trithorax family): part of, IDA PMID:12488447
- jmj3 (Lid2 complex histone demethylase H3-K36 subunit Jmj3): part of, IDA PMID:12488447
- lid2 (Lid2 complex histone demethylase subunit Lid2): part of, IDA PMID:12488447
- snt2 (Lid2 complex PHD finger subunit Snt2): part of, IDA PMID:12488447; IBA
